XKR3 (Homo sapiens): relations recorded in curated interaction databases

XKR3 interacts with AQP6 (BioGRID) [PMID 32296183]; FXYD3 (BioGRID) [PMID 32296183]; ROPN1 (IntAct/BioGRID) [PMID 25416956].